GAD Gene-Disease Associations
Organism: Homo sapiens
Source: Harmonizome
Gene-disease associations curated from genetic association studies

## migrane. typical
disease cluster belonging to disease group psych (Genetic Association Database)
Genes: DBH

## osteitis deformans
A bone formation disease that has_material_basis_in hyperactive osteoclast which results_in abnormal osteoblast bone formation located_in skull, located_in pelvis, located_in vertebral column, located_in set of limbs. (Human Disease Ontology, DOID_5408)
Genes: CSF1, OPTN, SQSTM1, TNFRSF11A, VDR

## apolipoprotein e mutation [apolipoprotein e (delta149 leu)]
disease cluster belonging to disease group other (Genetic Association Database)
Genes: APOE

## oral lichen planus
disease cluster belonging to disease group infection (Genetic Association Database)
Genes: CXCL8, HLA-DRA, IFNG, TNF, TP53

## autoimmunity
Genes: HLA-DQB1

## power sports performance
disease cluster belonging to disease group other (Genetic Association Database)
Genes: AGT

## anticoagulant complications; bleeding complications
disease cluster belonging to disease group metabolic (Genetic Association Database)
Genes: CYP2C9

## adenomatous polyposis coli; syndrome
disease cluster belonging to disease group cancer (Genetic Association Database)
Genes: APC, MYH1

## germline brca1 mutation
disease cluster belonging to disease group cancer (Genetic Association Database)
Genes: BRCA1

## repaglinide pharmacokinetics
disease cluster belonging to disease group other (Genetic Association Database)
Genes: ABCB1, CYP2C8, CYP3A5, SLCO1B1

## dyspepsia;
Genes: CYP2C19

## obstetric cholestasis
disease cluster belonging to disease group other (Genetic Association Database)
Genes: ACE

## episodic memory
Type of declarative memory, consisting of personal memory in contrast to general knowledge. (Experimental Factor Ontology, EFO_0004333)
Genes: APOE

## scarring trachoma
disease cluster belonging to disease group other (Genetic Association Database)
Genes: TNF

## e7070 phamacokinetics
disease cluster belonging to disease group pharmacogenomic (Genetic Association Database)
Genes: CYP2C19, CYP2C9

## azoospermia; oligospermia; sertoli cell-only syndrome
disease cluster belonging to disease group reproduction (Genetic Association Database)
Genes: AR

## epilepsy; seizures, febrile
disease cluster belonging to disease group neurological (Genetic Association Database)
Genes: APOE, GABRG2

## temperament
Genes: DRD2, DRD4, SLC6A4

## sporadic creutzfeldt-jakob disease
disease cluster belonging to disease group other (Genetic Association Database)
Genes: PRNP

## pilocytic astrocytomas
disease cluster belonging to disease group cancer (Genetic Association Database)
Genes: NF1

## hyperalphalipoproteinemia
An elevated concentration of high-density lipoprotein cholesterol (HDL) in the blood. (Human Phenotype Ontology, HP_0012184)
Genes: APOA1

## spastic paralysis
disease cluster belonging to disease group neurological (Genetic Association Database)
Genes: SPAST

## pigmentation
The accumulation of pigment in an organism, tissue or cell, either by increased deposition or by increased number of cells. (Gene Ontology, GO_0043473)
Genes: ASIP, MC1R, SLC45A2

## face
Genes: JMJD1C, PAX3, REEP3, TIMMDC1

## biliary calculi; gallstones; gilbert disease
disease cluster belonging to disease group metabolic (Genetic Association Database)
Genes: SLCO1A2, SLCO1B1, SLCO1B7, UGT1A1

## tacrolimus dose requirements
disease cluster belonging to disease group other (Genetic Association Database)
Genes: ABCB1

## anti-gbm disease
disease cluster belonging to disease group immune (Genetic Association Database)
Genes: FCGR2A, FCGR2B, FCGR3A

## mcardle disease
Genes: PYGM

## voriconazole
A triazole-based antifungal agent used for the treatment of esophageal candidiasis, invasive pulmonary aspergillosis, and serious fungal infections caused by Scedosporium apiospermum and Fusarium spp. It is an inhibitor of cytochrome P450 2C9 (CYP2C9) and CYP3A4. (Chemical Entities of Biological Interest Ontology, CHEBI_10023)
Genes: ABCB1, CYP2C19, CYP2D6, CYP3A5

## kidney stones
Formation of stones in the KIDNEY. (Experimental Factor Ontology, EFO_0004253)
Genes: CLDN14

